Organism: Homo sapiens
Source: singleCellBase
Tissue: Nose

Markers, PMID 32371071 (1):
- COL1A2 (collagen type I alpha 2 chain)

Cell type: Fibroblasts, Nose
Papers: Activation of the 15-lipoxygenase pathway in aspirin-exacerbated respiratory disease
